# meconium aspiration syndrome

Organism: Xenopus tropicalis
Source: Alliance of Genome Resources disease annotations
Evidence codes: IEA electronic annotation

A lung disease that is characterized by a newborn breathing in a mixture of meconium and amniotic fluid into the lungs around the time of delivery.

Associated genes (5):
- agt (angiotensinogen): marker via orthology, IEA based on Agt (Rno)
- agtr2 (angiotensin II receptor type 2): implicated via orthology, IEA based on Agtr2 (Rno)
- atf2 (activating transcription factor 2): implicated via orthology, IEA based on Atf2 (Mmu)
- nos2 (nitric oxide synthase 2): marker via orthology, IEA based on Nos2 (Rno)
- ptgs2 (prostaglandin-endoperoxide synthase 2): marker via orthology, IEA based on Ptgs2 (Rno)

Identifier: DOID:11049
Synonyms: meconium aspiration; meconium inhalation; neonatal aspiration of meconium
Parent terms: is a syndrome; is a Lung Injury; is a Fetal Diseases; is a Infant, Newborn, Diseases; is a Respiration Disorders
